Gene set: cyp19a1
Species: Homo sapiens
Database: Harmonizome dataset GeneRIF Biological Term Annotations
Description: cytochrome P450, family 19, subfamily A, polypeptide 1. This gene encodes a member of the cytochrome P450 superfamily of enzymes. The cytochrome P450 proteins are monooxygenases which catalyze many reactions involved in drug metabolism and synthesis of cholesterol, steroids and other lipids. This protein localizes to the endoplasmic reticulum and catalyzes the last steps of estrogen biosynthesis. Mutations in this gene can result in either increased or decreased aromatase activity; the associated phenotypes suggest that estrogen functions both as a sex steroid hormone and in growth or differentiation. Alternative splicing results in multiple transcript variants. [provided by RefSeq, May 2014] (NCBI Entrez Gene Database, 1588)
Set type: biological term
Association: gene-biological term associations from literature-supported statements describing functions of genes
Measurement: association by literature curation

Genes (38):
AR BAZ1B BRCA1 COMT CYP17A1 CYP19A1 DDX3X EGFR EGR2 EGR3 ESR1 ESR2 FOS FSHR GCM1 HGF HSD17B1 HSD3B1 HSD3B2 IL10 JUN LHCGR MIR106A MIR17HG MIR181A1
MIR363 MIR98 MYC NR5A1 NR5A2 PGR PGRMC1 POR SP110 STAR STS TIMP3 TSPYL5
